Gene set: Aicardi-Goutieres syndrome ORPHA:51
Species: Homo sapiens
Database: Enrichr library Orphanet Augmented 2021
Set type: genes associated with a disease
Resource: http://www.orphadata.org/

Genes (107):
ISG20, GMIP, FUT7, TRAF3IP3, APOBEC3G, SAMHD1, FCMR, GPSM3, PARP12, IFI35, PTPN7, ARPC1B, CEACAM21, PSME2, GFI1, RNASEH2C, MYO1G, ADAR, PATL2, BATF, NFKBID, RAB8A, ADPGK, WAS, FERMT3,
CASP8, ITGAL, CD52, IGFLR1, ARHGAP30, OAS2, RASAL3, RAC2, MLKL, CYBC1, ANXA2R, CD37, RNASEH2B, C19orf38, TAP1, IFIH1, RGS10, NKG7, SP110, NCF4, STK10, NCF1C, RNASEH2A, LPXN, CSK,
NCF1B, GIMAP2, GPR132, SHKBP1, NECAP2, DEF6, OASL, TASL, TMC8, PSMB10, SELL, CD48, SELPLG, PSMB9, CORO1A, SASH3, NMI, TRIM14, ARHGAP45, IL12RB1, VAV1, PTPN6, TNF, ZC3HAV1, RPS6KA1,
PTPRCAP, LAT2, S1PR4, IRF1, HCST, IKBKE, TREX1, FLT3LG, ITGB7, LTB, TRIM21, IRF5, ADGRE5, PSME1, TRADD, ICAM3, RGS19, IFI30, P2RY8, GMFG, CKLF, RASSF5, IL27RA, FMNL1, MTMR14,
TIPE2, B2M, NLRC5, IL2RG, HSH2D, ADAM8, RHOG
